Organism: Homo sapiens
Source: Enrichr library Orphanet Augmented 2021
Set type: genes associated with a disease
Resource: http://www.orphadata.org/

Genes (113):
- RIMS4 (regulating synaptic membrane exocytosis 4)
- PLEKHG4B (pleckstrin homology and RhoGEF domain containing G4B)
- RCOR2 (REST corepressor 2)
- PRTG (protogenin)
- LAMA1 (laminin subunit alpha 1)
- SALL1 (spalt like transcription factor 1)
- FGFR1 (fibroblast growth factor receptor 1)
- FKBP10 (FKBP prolyl isomerase 10)
- MARK1 (microtubule affinity regulating kinase 1)
- EMILIN3 (elastin microfibril interfacer 3)
- EFNB3 (ephrin B3)
- GAS1 (growth arrest specific 1)
- NUAK1 (NUAK family kinase 1)
- FGF8 (fibroblast growth factor 8)
- BOC (BOC cell adhesion associated, oncogene regulated)
- KIRREL1 (kirre like nephrin family adhesion molecule 1)
- PCDHB2 (protocadherin beta 2)
- IL17RD (interleukin 17 receptor D)
- MEIS3 (Meis homeobox 3)
- ADGRL2 (adhesion G protein-coupled receptor L2)
- CACHD1 (cache domain containing 1)
- PTCH1 (patched 1)
- HCN4 (hyperpolarization activated cyclic nucleotide gated potassium channel 4)
- DAB2IP (DAB2 interacting protein)
- SEMA5B (semaphorin 5B)
- NKAIN1 (sodium/potassium transporting ATPase interacting 1)
- NXN (nucleoredoxin)
- IGDCC3 (immunoglobulin superfamily DCC subclass member 3)
- HES3 (hes family bHLH transcription factor 3)
- ZIC3 (Zic family zinc finger 3)
- LYPD6 (LY6/PLAUR domain containing 6)
- SIX3 (SIX homeobox 3)
- PTPRG (protein tyrosine phosphatase receptor type G)
- CDON (cell adhesion associated, oncogene regulated)
- ANTXR1 (ANTXR cell adhesion molecule 1)
- C2CD4C (C2 calcium dependent domain containing 4C)
- FGF19 (fibroblast growth factor 19)
- GYG2 (glycogenin 2)
- TEAD1 (TEA domain transcription factor 1)
- SOX3 (SRY-box transcription factor 3)
- CRIPTO (cripto, EGF-CFC family member)
- TUBB2B (tubulin beta 2B class IIb)
- IGFBPL1 (insulin like growth factor binding protein like 1)
- ACVR2B (activin A receptor type 2B)
- TBC1D16 (TBC1 domain family member 16)
- FAT1 (FAT atypical cadherin 1)
- FIGN (fidgetin, microtubule severing factor)
- TSPAN6 (tetraspanin 6)
- NES (nestin)
- RPRM (reprimo, TP53 dependent G2 arrest mediator homolog)
- KIAA1549 (KIAA1549)
- CRABP1 (cellular retinoic acid binding protein 1)
- AMOTL2 (angiomotin like 2)
- ALDH7A1 (aldehyde dehydrogenase 7 family member A1)
- TRABD2B (TraB domain containing 2B)
- RND2 (Rho family GTPase 2)
- TEAD2 (TEA domain transcription factor 2)
- TGIF1 (TGFB induced factor homeobox 1)
- SHROOM3 (shroom family member 3)
- NODAL (nodal growth differentiation factor)
- COL26A1 (collagen type XXVI alpha 1 chain)
- MEX3A (mex-3 RNA binding family member A)
- ZNF462 (zinc finger protein 462)
- SOX2 (SRY-box transcription factor 2)
- MAGI1 (membrane associated guanylate kinase, WW and PDZ domain containing 1)
- EPHA7 (EPH receptor A7)
- RBFOX2 (RNA binding fox-1 homolog 2)
- ZIC5 (Zic family zinc finger 5)
- ENAH (ENAH actin regulator)
- COL2A1 (collagen type II alpha 1 chain)
- IGDCC4 (immunoglobulin superfamily DCC subclass member 4)
- PCDHB15 (protocadherin beta 15)
- VANGL2 (VANGL planar cell polarity protein 2)
- SPSB4 (splA/ryanodine receptor domain and SOCS box containing 4)
- GLI2 (GLI family zinc finger 2)
- LRP6 (LDL receptor related protein 6)
- CER1 (cerberus 1, DAN family BMP antagonist)
- FBN3 (fibrillin 3)
- PHF21B (PHD finger protein 21B)
- MAGEL2 (MAGE family member L2)
- SHH (sonic hedgehog signaling molecule)
- FZD7 (frizzled class receptor 7)
- PODXL (podocalyxin like)
- NINL (ninein like)
- LRP4 (LDL receptor related protein 4)
- ZNF423 (zinc finger protein 423)
- MID1 (midline 1)
- YAP1 (Yes1 associated transcriptional regulator)
- TENM3 (teneurin transmembrane protein 3)
- LINGO1 (leucine rich repeat and Ig domain containing 1)
- DLL1 (delta like canonical Notch ligand 1)
- DISP1 (dispatched RND transporter family member 1)
- FOXH1 (forkhead box H1)
- ZNRF3 (zinc and ring finger 3)
- SALL4 (spalt like transcription factor 4)
- FRAS1 (Fraser extracellular matrix complex subunit 1)
- OTX2 (orthodenticle homeobox 2)
- CLDN6 (claudin 6)
- CXADR (CXADR cell adhesion molecule)
- BMPR1A (bone morphogenetic protein receptor type 1A)
- FERMT2 (FERM domain containing kindlin 2)
- SLC7A3 (solute carrier family 7 member 3)
- SALL3 (spalt like transcription factor 3)
- EFNA2 (ephrin A2)
- GLI3 (GLI family zinc finger 3)
- MSI1 (musashi RNA binding protein 1)
- AADAT (aminoadipate aminotransferase)
- TCF7L1 (transcription factor 7 like 1)
- ROR1 (ROR family WNT receptor 1)
- STOX2 (storkhead box 2)
- ZIC2 (Zic family zinc finger 2)
- ART5 (ADP-ribosyltransferase 5)
- ADGRA3 (adhesion G protein-coupled receptor A3)

Gene set: Septopreoptic holoprosencephaly ORPHA:280195
